LGSN (Homo sapiens): relations recorded in MSigDB transcription factor motif sets

LGSN has its expression controlled by FOXA1; FOXO4; GATA6; HLF; NFIL3; REPIN1; ZEB1.